Organism: Homo sapiens
Source: GTRD 20.06 (part 6 of 6)
Method: at least one ChIP-seq meta-cluster of the factor in the promoter, -1000 to +100 bp from the transcription start site

Bound genes, continued:
SBF2, SBK2, SBNO1-AS1, SBNO2, SCAANT1, SCAF1, SCAF4, SCAF8, SCAMP1, SCAMP1-AS1, SCAMP2, SCAMP4, SCAND3, SCAPER, SCARA3, SCARB1, SCARF1, SCARF2, SCARNA13, SCARNA17, SCARNA18B, SCART1, SCD, SCD5, SCFD1,
SCGB3A1, SCGN, SCHIP1, SCHLAP1, SCIN, SCLY, SCMH1, SCMH1-DT, SCN11A, SCN1B, SCN3B, SCN4A, SCN4B, SCN5A, SCN9A, SCNN1A, SCNN1B, SCNN1D, SCO2, SCP2, SCRIB, SCRN1, SCRN2, SCTR, SCUBE1,
SCUBE1-AS1, SCUBE1-AS2, SCUBE3, SDAD1P1, SDC1, SDC3, SDCCAG8, SDE2, SDF4, SDHA, SDHAF1, SDHAF2, SDHAP3, SDK1, SDK2, SDR39U1, SDR42E1, SEC11A, SEC11C, SEC13, SEC14L1, SEC14L2, SEC14L4, SEC14L5, SEC16A,
SEC1P, SEC22A, SEC22B, SEC22C, SEC23A, SEC23A-AS1, SEC31A, SEC61A1, SEC61A2, SEC61B, SEC61G-DT, SECISBP2L, SECTM1, SEL1L, SEL1L3, SELENBP1, SELENOF, SELENOM, SELENON, SELENOO, SELENOOLP, SELENOS, SELENOV, SELENOW, SEMA3B,
SEMA4A, SEMA4B, SEMA4C, SEMA4D, SEMA4F, SEMA4G, SEMA5A, SEMA6A-AS1, SEMA6A-AS2, SEMA6B, SEMA6C, SEMA6D, SEMA7A, SENP1, SENP3, SENP6, SENP8, SEPHS1, SEPHS1P6, SEPSECS, SEPTIN1, SEPTIN10, SEPTIN11, SEPTIN2, SEPTIN3,
SEPTIN4, SEPTIN5, SEPTIN6, SEPTIN7P11, SEPTIN7P6, SEPTIN7P9, SEPTIN8, SEPTIN9, SEPTIN9-DT, SERAC1, SERBP1, SERF2, SERGEF, SERHL, SERHL2, SERINC2, SERP1, SERP2, SERPINA5, SERPINB1, SERPINB5, SERPINB6, SERPINB8, SERPINB9, SERPINE2,
SERPINF1, SERPINH1, SERTAD2, SERTAD3, SERTAD3-AS1, SESN1, SETBP1, SETD1A, SETD1B, SETD2, SETD3, SETD4, SETD5, SETD6, SETD9, SETDB1, SETDB2, SF3A1, SF3A2, SF3B2, SF3B6, SFI1, SFMBT1, SFMBT2, SFRP4,
SFSWAP, SFT2D1, SFT2D3, SFTA2, SFTA3, SFTPB, SFTPD, SFXN2, SFXN3, SFXN4, SFXN5, SGCA, SGCE, SGF29, SGIP1, SGK1, SGK3, SGMS1, SGO2, SGPL1, SGSH, SGSM1, SGSM2, SGSM3, SGTB,
SH2B1, SH2B2, SH2B3, SH2D2A, SH2D3A, SH2D3C, SH2D5, SH2D6, SH2D7, SH3BGR, SH3BGRL, SH3BGRL3, SH3BP1, SH3BP2, SH3BP4, SH3GL1P1, SH3GL2, SH3GLB1, SH3GLB2, SH3KBP1, SH3PXD2B, SH3RF1, SH3RF3, SH3TC1, SH3YL1,
SHANK1, SHANK2, SHARPIN, SHC2, SHC3, SHC4, SHCBP1L, SHE, SHF, SHFL, SHH, SHISA2, SHISA3, SHISA4, SHISA5, SHISA6, SHISA8, SHISA9, SHISAL1, SHISAL2A, SHISAL2B, SHKBP1, SHLD1, SHMT1, SHOC1,
SHOC2, SHOX2, SHPK, SHQ1, SHROOM1, SHROOM2, SHROOM4, SIAH1, SIDT2, SIGIRR, SIGLEC1, SIGLEC10, SIGLEC11, SIGLEC15, SIGLECL1, SIGMAR1, SIK3, SIKE1, SIL1, SIM1, SIM2, SIN3A, SIN3B, SINHCAF, SIPA1,
SIPA1L1, SIPA1L3, SIRAL2, SIRT1, SIRT2, SIRT3, SIRT5, SIRT6, SIRT7, SIVA1, SIX1, SIX2, SIX3, SIX3-AS1, SIX4, SKA1, SKA3, SKAP1, SKI, SKIC2, SKIC3, SKIC8, SKIDA1, SKIL, SKOR1,
SKOR1-AS1, SKOR2, SKP1, SKP2, SLC10A3, SLC10A7, SLC11A2, SLC12A2, SLC12A2-DT, SLC12A4, SLC12A5, SLC12A7, SLC12A9, SLC12A9-AS1, SLC13A3, SLC13A5, SLC15A3, SLC15A4, SLC16A1, SLC16A12, SLC16A14, SLC16A14P1, SLC16A2, SLC16A3, SLC16A5,
SLC16A6, SLC16A7, SLC16A8, SLC16A9, SLC17A3, SLC17A5, SLC17A7, SLC17A9, SLC18A2-AS1, SLC18A3, SLC18B1, SLC19A1, SLC19A3, SLC1A2, SLC1A2-AS2, SLC1A4, SLC1A5, SLC1A6, SLC1A7, SLC20A1, SLC22A11, SLC22A12, SLC22A16, SLC22A17, SLC22A2,
SLC22A23, SLC22A3, SLC22A31, SLC22A4, SLC22A5, SLC22A6, SLC22A8, SLC24A1, SLC24A3, SLC24A4, SLC25A1, SLC25A10, SLC25A11, SLC25A12, SLC25A13, SLC25A14, SLC25A18, SLC25A19, SLC25A1P5, SLC25A2, SLC25A20, SLC25A21, SLC25A22, SLC25A23, SLC25A24,
SLC25A28, SLC25A29, SLC25A3, SLC25A31, SLC25A32, SLC25A34, SLC25A35, SLC25A36, SLC25A39, SLC25A39P2, SLC25A4, SLC25A45, SLC25A46, SLC25A48, SLC25A5, SLC25A5-AS1, SLC25A51, SLC25A51P4, SLC25A52, SLC25A53, SLC25A6, SLC26A1, SLC26A10P, SLC26A11, SLC26A2,
SLC26A4, SLC26A6, SLC26A8, SLC27A1, SLC27A2, SLC27A3, SLC27A5, SLC27A6, SLC29A1, SLC29A2, SLC29A4, SLC2A1, SLC2A1-DT, SLC2A11, SLC2A14, SLC2A4, SLC2A4RG, SLC2A5, SLC2A6, SLC2A8, SLC30A1, SLC30A2, SLC30A3, SLC30A4, SLC30A5,
SLC30A8, SLC32A1, SLC33A2, SLC34A2, SLC34A3, SLC35A1, SLC35A2, SLC35A4, SLC35B1, SLC35B2, SLC35B3, SLC35C1, SLC35D1, SLC35D3, SLC35D4, SLC35E1, SLC35E4, SLC35F2, SLC35F3, SLC35F4, SLC35G3, SLC35G4, SLC35G5, SLC35G6, SLC35H1,
SLC36A1, SLC37A1, SLC37A4, SLC38A1, SLC38A10, SLC38A11, SLC38A12, SLC38A2, SLC38A4, SLC38A4-AS1, SLC38A5, SLC38A7, SLC38A8, SLC38A9, SLC39A11, SLC39A12, SLC39A13, SLC39A13-AS1, SLC39A14, SLC39A4, SLC39A6, SLC39A9, SLC3A2, SLC41A1, SLC41A3,
SLC41A3-AS1, SLC43A1, SLC43A2, SLC43A3, SLC44A2, SLC44A3, SLC44A3-AS1, SLC44A4, SLC45A1, SLC45A2, SLC45A3, SLC45A4, SLC45A4-AS1, SLC46A1, SLC46A2, SLC47A1, SLC47A1P1, SLC47A2, SLC48A1, SLC4A1, SLC4A10, SLC4A11, SLC4A2, SLC4A3, SLC4A5,
SLC4A8, SLC4A8-AS1, SLC51A, SLC52A1, SLC52A2, SLC5A1, SLC5A10, SLC5A2, SLC5A3, SLC5A4-AS1, SLC5A6, SLC5A7, SLC60A1, SLC60A2-DT, SLC66A1, SLC66A1LP, SLC66A2, SLC66A3, SLC67A1, SLC67A1-AS, SLC67A2, SLC68A1, SLC6A12, SLC6A15, SLC6A16,
SLC6A17, SLC6A18, SLC6A19, SLC6A20, SLC6A3, SLC6A4, SLC6A6, SLC6A7, SLC6A8, SLC6A9, SLC75A1, SLC7A10, SLC7A11-AS1, SLC7A3, SLC7A4, SLC7A5, SLC7A5-AS1, SLC7A6, SLC7A6OS, SLC7A7, SLC7A8, SLC7A9, SLC8A2, SLC8A3, SLC8B1,
SLC9A1, SLC9A2, SLC9A3, SLC9A3-OT1, SLC9A3P3, SLC9A5, SLC9A6, SLC9A7, SLC9B2, SLC9D1, SLCO2B1, SLCO3A1, SLCO4A1, SLCO4A1-AS1, SLCO4C1, SLCO5A1, SLCO6A1, SLFN11, SLFN13, SLFN5, SLIT1, SLIT2, SLIT3, SLITRK2, SLITRK4,
SLITRK5, SLK, SLMAP, SLU7, SLX9, SMAD2, SMAD3, SMAD4, SMAD6, SMAD7, SMAGP, SMAP1, SMAP2, SMARCA1, SMARCA2, SMARCA4, SMARCAD1, SMARCAD1-DT, SMARCAL1, SMARCB1, SMARCC1, SMARCD1, SMARCD2, SMARCD3, SMARCE1,
SMC1A, SMC1B, SMC3, SMC4, SMC6, SMCHD1, SMCO4, SMCR5, SMCR8, SMDT1, SMG1, SMG1P1, SMG1P3, SMG1P5, SMG5, SMG6, SMG7, SMG7-AS1, SMG9, SMIM1, SMIM10L1, SMIM10L2A, SMIM10L2B, SMIM13, SMIM14,
SMIM14-DT, SMIM15, SMIM17, SMIM22, SMIM24, SMIM29, SMIM32, SMIM36, SMIM43, SMIM7, SMO, SMOC2, SMOX, SMPD1, SMPD2, SMPD3, SMPD4, SMS, SMTN, SMTNL2, SMU1, SMUG1, SMYD4, SMYD5, SNAI2,
SNAI3-AS1, SNAP25-AS1, SNAP29, SNAP47, SNAP91, SNAPC3, SNAPC4, SNAPC5, SNAPIN, SNCA, SNCA-AS1, SND1, SNED1, SNHG10, SNHG11, SNHG12, SNHG15, SNHG16, SNHG18, SNHG28, SNHG29, SNHG31, SNHG32, SNHG4, SNHG5,
SNHG7, SNORA10, SNORA13, SNORA14B, SNORA16A, SNORA24B, SNORA26, SNORA48, SNORA50C, SNORA53, SNORA77B, SNORA78, SNORC, SNORD115-10, SNORD115-37, SNORD15A, SNORD1C, SNORD2, SNORD23, SNORD24, SNORD33, SNORD34, SNORD35A, SNORD37, SNORD42B,
SNORD43, SNORD46, SNORD48, SNORD49A, SNORD54, SNORD55, SNORD58A, SNORD58B, SNRNP200, SNRNP25, SNRNP40, SNRNP70, SNRPA, SNRPA1, SNRPA1-DT, SNRPD1, SNRPD2, SNRPD3, SNRPG, SNRPN, SNTB1, SNTB2, SNTG1, SNTG2, SNU13,
SNUPN, SNURF, SNX1, SNX10-AS1, SNX11, SNX13, SNX14, SNX16, SNX17, SNX19, SNX2, SNX21, SNX22, SNX24, SNX29P2, SNX3, SNX30-DT, SNX32, SNX33, SNX5, SNX6, SNX7, SNX8, SNX9, SOAT1,
SOAT2, SOBP, SOCS1, SOCS2, SOCS3, SOCS3-DT, SOCS4, SOCS5P3, SOCS5P5, SOCS6, SOCS7, SOD1, SOD2, SOHLH2, SON, SORBS1, SORBS2-AS1, SORBS3, SORCS2, SORT1, SOS1, SOS2, SOWAHD, SOX1-OT, SOX10,
SOX13, SOX18, SOX3, SOX30, SOX9, SOX9-AS1, SP100, SP140L, SP2, SP3, SP4, SP5, SP9, SPA17, SPACA1, SPACA5, SPACA6, SPACA9, SPAG1, SPAG16, SPAG4, SPAG5, SPAG6, SPAG7, SPATA13,
SPATA16, SPATA17, SPATA20, SPATA22, SPATA32, SPATA33, SPATA41, SPATA6L, SPATA7, SPATC1, SPATS1, SPATS2, SPC24, SPCS1, SPDYA, SPDYC, SPECC1, SPECC1-DT, SPEG, SPEM1, SPEN-AS1, SPESP1, SPG11, SPG21, SPHK1,
SPHK2, SPHKAP, SPI1, SPIB, SPIDR, SPIN1, SPIN2A, SPIN2B, SPIN2P1, SPIN3, SPIN4, SPINDOC, SPINK2, SPINT1, SPINT1-AS1, SPINT2, SPIRE1, SPIRE2, SPMAP2, SPMIP4, SPMIP5, SPMIP6, SPMIP8, SPNS1, SPNS2,
SPNS3, SPO11, SPOCD1, SPOCK1, SPON2, SPOP, SPOUT1, SPPL2B, SPPL3, SPR, SPRED1, SPRED3, SPRTN, SPRY1, SPRY2, SPRY4, SPRYD3, SPRYD4, SPRYD7, SPSB1, SPSB3, SPSB4, SPTAN1, SPTB, SPTBN2,
SPTBN4, SPTBN5, SPTLC2, SPTSSB, SPTY2D1, SPX, SQOR, SQSTM1, SRA1, SRC, SRCAP, SRCIN1, SRD5A2, SREBF1, SREK1, SRGAP1, SRI, SRL, SRM, SRMS, SRP14, SRP14-DT, SRP19, SRP68, SRP9,
SRPK1, SRPK2P1, SRPK3, SRPRB, SRR, SRRD, SRRM1, SRRM2, SRRM2-AS1, SRRM3, SRRM4, SRRT, SRSF1, SRSF10, SRSF11, SRSF12, SRSF2, SRSF3, SRSF5, SRSF8, SRSF8CP, SRSF9, SS18, SS18L1, SS18L2,
SSBL5P, SSBP2, SSBP3, SSBP3P5, SSBP4, SSC5D, SSH1, SSH2, SSH3, SSNA1, SSPN, SSPOP, SSR3, SSR4, SSR4P1, SSRP1, SST, SSTR3, SSTR5, SSU72, SSU72-AS1, SSU72P1, SSUH2, SSX2IP, ST13,
ST13P17, ST13P19, ST13P4, ST14, ST18, ST20-MTHFS, ST3GAL1, ST3GAL2, ST3GAL6, ST6GAL2, ST6GALNAC1, ST6GALNAC2, ST6GALNAC4, ST6GALNAC5, ST6GALNAC6, ST7L, ST8SIA1, ST8SIA2, ST8SIA5, ST8SIA5-DT, ST8SIA6, STAB1, STAB2, STAC, STAC2,
STAG2, STAG3, STAG3L4, STAG3L5P, STAM2, STAMBP, STAMBPL1, STAP2, STARD10, STARD13, STARD3, STARD4-AS1, STARD5, STARD6, STARD7, STARD8, STAT1, STAT3, STAT4-AS1, STAT5A, STAT5B, STAT6, STC1, STC2, STEAP1,
STEAP2, STEAP2-AS1, STEAP4, STIM1, STIM1-AS1, STING1, STIP1, STK10, STK11, STK11IP, STK16, STK17B, STK24, STK25, STK26, STK31, STK32A, STK32C, STK33, STK35, STK4, STK4-DT, STKLD1, STMN1, STMN3,
STMND1, STMP1, STN1, STOML1, STOX1, STOX2, STPG1, STPG3-AS1, STPG4, STRA6, STRADA, STRADB, STRBP, STRIP2, STRN4, STT3B, STUB1, STX10, STX11, STX16, STX16-NPEPL1, STX18, STX18-AS1, STX18P1, STX1B,
STX3, STX4, STX5, STX5-DT, STX8, STXBP1, STXBP2, STXBP3, STXBP4, STXBP5, STXBP5-AS1, STXBP5L, STXBP6, STYXL1, SUB1, SUCLA2, SUCLA2-AS1, SUCLG1, SUCLG2-DT, SUGCT, SUGP1, SUGP2, SUGT1P1, SUGT1P3, SUGT1P4-STRA6LP,
SUGT1P4-STRA6LP-CCDC180, SULF1, SULF2, SULT1A1, SULT2B1, SULT6B1, SUMF2, SUMO1, SUMO3, SUN1, SUN2, SUOX, SUPT20HL1, SUPT20HL2, SUPT3H, SUPT5H, SUPV3L1, SURF1, SURF2, SURF4, SUSD2, SUSD4, SUSD5, SUV39H1, SUV39H2,
SV2B, SV2C, SVIL, SVIL-AS1, SVIP, SVOP, SVOPL, SWI5, SWT1, SYAP1, SYBU, SYCE1, SYCE1L, SYCE2, SYCN, SYCP1, SYCP2, SYCP3, SYDE1, SYDE2, SYMPK, SYN1, SYN3, SYNC, SYNCRIP,
SYNCRIPP1, SYNDIG1L, SYNE1, SYNE2, SYNE3-AS1, SYNE4, SYNGR1, SYNGR2, SYNGR3, SYNGR4, SYNJ1, SYNJ2, SYNPO, SYNPO2, SYNPO2L, SYNPO2L-AS1, SYNPR, SYNRG, SYP, SYPL2, SYS1, SYS1-DBNDD2, SYT1, SYT10, SYT13,
SYT16, SYT17, SYT2, SYT3, SYT5, SYT6, SYT7, SYT8, SYT9, SYTL1, SYTL2, SYTL4, SYVN1, SZRD1, TAB1, TAB2, TAB3, TAC1, TACC1, TACC2, TACC3, TACR1, TACR2, TADA2A, TADA2B,
TADA3, TAF1, TAF12, TAF15, TAF1B, TAF1C, TAF1D, TAF3, TAF4, TAF4B, TAF5L, TAF5LP1, TAF6, TAF7, TAF7L, TAF9, TAF9B, TAFA5, TAFAZZIN, TAGAP-AS1, TAGLN2, TAL1, TALDO1, TAMALIN, TANGO2,
TANGO6, TAOK1, TAOK2, TAP1, TAP2, TAPBP, TAPBPL, TARBP1, TARBP2, TARDBP, TARID, TARS3, TAS1R3, TASL, TASOR2, TAX1BP1, TAX1BP1-AS1, TAX1BP3, TBC1D1, TBC1D10A, TBC1D10B, TBC1D10C, TBC1D12, TBC1D14, TBC1D16,
TBC1D17, TBC1D2, TBC1D22A, TBC1D22B, TBC1D24, TBC1D25, TBC1D29P, TBC1D2B, TBC1D30, TBC1D31, TBC1D32, TBC1D3JP, TBC1D8, TBC1D8-AS1, TBC1D8B, TBC1D9, TBC1D9B, TBCB, TBCC, TBCCD1, TBCD, TBCK, TBK1, TBKBP1, TBL1XR1,
TBL3, TBP, TBPL1, TBPL2, TBR1, TBX1, TBX10, TBX15, TBX18, TBX2, TBX20, TBX3, TBX4, TBX5, TBX5-AS1, TBX6, TBXA2R, TBXAS1, TBXT, TCAF1, TCAIM, TCAM1P, TCAP, TCEA2, TCEA3,
TCEANC, TCERG1, TCERG1L, TCF12, TCF15, TCF19, TCF20, TCF24, TCF25, TCF3, TCF4, TCF7, TCF7L1, TCIRG1, TCL1A, TCOF1, TCP1, TCP10L, TCP10L3, TCP11, TCP11L1, TCP11L2, TCP1P3, TCTA, TCTN1,
TCTN2, TDH-AS1, TDP2, TDRD1, TDRD10, TDRD12, TDRD15, TDRD5, TDRD6, TDRD6-AS1, TDRKH, TDRKH-AS1, TEAD2, TEAD3, TEAD4, TECPR1, TECPR2, TECR, TEDC1, TEDC2, TEF, TEFM, TEKT1, TEKT2, TEKT3,
TEKT4, TELO2, TEN1, TEN1-CDK3, TENM2, TENT4A, TENT4B, TENT5A, TENT5B, TENT5C-DT, TENT5D, TEP1, TEPSIN, TERB1, TERLR1, TERT, TESC, TESMIN, TET1, TET2, TET3, TEX10, TEX12, TEX13C, TEX14,
TEX14BP, TEX19, TEX26, TEX26-AS1, TEX261, TEX264, TEX28, TEX29, TEX30, TEX54, TEX56P, TF, TFAM, TFAP2A, TFAP2E-AS1, TFAP4, TFB2MP1, TFCP2L1, TFDP3, TFE3, TFEB, TFF3, TFIP11, TFIP11-DT, TFPI2,
TFR2, TGFA, TGFB1, TGFB1I1, TGFB3, TGFBI, TGFBR3, TGFBR3L, TGFBRAP1, TGIF1, TGIF2, TGIF2-RAB5IF, TGOLN2, TGS1, TH, TH2LCRR, THAP12P3, THAP12P8, THAP3P1, THAP4, THAP5, THAP7, THAP7-AS1, THAP8, THBD,
THBS1, THBS2, THBS3, THBS3-AS1, THBS4, THBS4-AS1, THEM4, THEM6, THEMIS2, THNSL1, THNSL2, THOC1, THOC2, THOC5, THOC6, THOC7, THOP1, THRB, THSD4, THSD7A, THSD7B, THTPA, THUMPD2, THUMPD3-AS1, THY1,
THYN1, TIAL1, TIAM1-AS1, TICAM1, TIE1, TIFA, TIFAB-AS1, TIGAR, TIGD1, TIGD2, TIGD6, TIGD7, TIMELESS, TIMM10B, TIMM13, TIMM17B, TIMM21, TIMM23, TIMM23B, TIMM29, TIMM44, TIMM50, TIMM8A, TIMP1, TIMP2,
TIMP3, TINAGL1, TINF2, TIPARP, TIPE1, TIPIN, TIRAP, TJP2, TJP3, TK1, TK2, TKFC, TKTL1, TKTL2, TLCD1, TLCD2, TLCD3A, TLCD3B, TLE1, TLE1-DT, TLE2, TLE3, TLE5, TLK1, TLN1,
TLNRD1, TLR5, TLX1, TLX1NB, TLX2, TLX3, TM2D2, TM2D3, TM4SF18-AS1, TM7SF2, TM7SF3, TM9SF1, TMBIM4, TMBIM6, TMC4, TMC5, TMC6, TMC8, TMCC2, TMCO4, TMED1, TMED2, TMED4, TMED5, TMED8,
TMED9, TMEFF2, TMEM101, TMEM105, TMEM106A, TMEM106C, TMEM107, TMEM109, TMEM109-DT, TMEM11, TMEM11-DT, TMEM114, TMEM116, TMEM120A, TMEM120B, TMEM121, TMEM121B, TMEM123, TMEM123-DT, TMEM127, TMEM128, TMEM129, TMEM130, TMEM131, TMEM132A,
TMEM132B, TMEM132C, TMEM132E, TMEM132E-DT, TMEM134, TMEM135, TMEM138, TMEM141, TMEM145, TMEM147, TMEM147-AS1, TMEM14A, TMEM14B, TMEM14B-DT, TMEM14C, TMEM150A, TMEM161A, TMEM164, TMEM167B, TMEM167B-DT, TMEM168, TMEM170A, TMEM171, TMEM175, TMEM176A,
TMEM176B, TMEM177, TMEM178B, TMEM179, TMEM179B, TMEM18, TMEM18-DT, TMEM183A, TMEM183AP2, TMEM183BP, TMEM184A, TMEM185A, TMEM186, TMEM187, TMEM190, TMEM198B, TMEM200A, TMEM200B, TMEM200C, TMEM201, TMEM203, TMEM204, TMEM210, TMEM213, TMEM214,
TMEM215, TMEM216, TMEM217, TMEM220, TMEM220-AS1, TMEM221, TMEM222, TMEM223, TMEM225B, TMEM229A, TMEM229B, TMEM230, TMEM231, TMEM232, TMEM233, TMEM235, TMEM237, TMEM240, TMEM242, TMEM243, TMEM248, TMEM25, TMEM250, TMEM254, TMEM255B,
TMEM256, TMEM258, TMEM259, TMEM26, TMEM263, TMEM265, TMEM266, TMEM269, TMEM278, TMEM33, TMEM35B, TMEM39A, TMEM39B, TMEM41A, TMEM42, TMEM44, TMEM50A, TMEM50B, TMEM51, TMEM51-AS1, TMEM52, TMEM54, TMEM59L, TMEM60, TMEM61,
TMEM62, TMEM63A, TMEM63B, TMEM63C, TMEM64, TMEM65, TMEM68, TMEM69, TMEM72-AS1, TMEM74B, TMEM79, TMEM80, TMEM86B, TMEM87B, TMEM88, TMEM89, TMEM9, TMEM91, TMEM92, TMEM94, TMEM95, TMEM97, TMEM9B, TMF1, TMLHE,
TMOD4, TMPO, TMPOP2, TMPRSS12, TMPRSS5, TMPRSS6, TMPRSS9, TMSB15B, TMSB4X, TMTC1, TMTC2, TMUB1, TMX2, TMX2-CTNND1, TMX3, TNC, TNFAIP1, TNFAIP2, TNFAIP3, TNFAIP8, TNFRSF10A, TNFRSF10A-DT, TNFRSF10B-AS1, TNFRSF10C, TNFRSF11A,
TNFRSF11B, TNFRSF12A, TNFRSF13B, TNFRSF13C, TNFRSF14, TNFRSF18, TNFRSF19, TNFRSF1B, TNFRSF25, TNFRSF4, TNFRSF8, TNFSF12, TNFSF12-TNFSF13, TNFSF13, TNFSF13B, TNIK, TNIP1, TNK1, TNK2, TNKS, TNKS2-DT, TNNC2, TNNI1, TNNI3, TNNT1,
TNNT2, TNNT3, TNPO1, TNPO2, TNRC18, TNRC6A, TNRC6B, TNRC6C, TNRC6C-AS1, TNS1, TNS2, TNS2-AS1, TNS3, TOB1, TOB1-AS1, TOB2, TOE1, TOGARAM2, TOLLIP, TOLLIP-DT, TOM1, TOMM20P2, TOMM22, TOMM34, TOMM40P4,
TONSL, TOP1, TOP1MT, TOP2A, TOP3A, TOP3B, TOPAZ1, TOR1A, TOR1AIP1, TOR4A, TOX-DT, TOX2, TP53, TP53AIP1, TP53BP1, TP53BP2, TP53I11, TP53I13, TP53I3, TP53TG1, TP53TG3GP, TP53TG5, TP73, TPBG, TPCN2,
TPD52, TPD52L1, TPD52L2, TPGS2, TPI1, TPI1P2, TPK1, TPM1, TPM2, TPM3, TPM4, TPO, TPPP3, TPRG1L, TPRN, TPSG1, TPSP1, TPSP2, TPST2, TPT1, TPTE, TPTEP1, TRA2A, TRABD, TRABD2B,
TRADD, TRAF1, TRAF2, TRAF3, TRAF4, TRAF6, TRAF7, TRAK1, TRAK2, TRAM1, TRAM1L1, TRAM2, TRAM2-AS1, TRAP1, TRAPPC1, TRAPPC12, TRAPPC2, TRAPPC2L, TRAPPC3, TRAPPC9, TRBJ2-3, TRBJ2-4, TRBJ2-5, TRBJ2-6, TRBJ2-7,
TRCG1P, TRCR1, TRDMT1, TREML3P, TRERF1, TREX1, TREX2, TRH, TRHDE, TRIAP1, TRIB2, TRIB3, TRIL, TRIM11, TRIM14, TRIM15, TRIM17, TRIM2, TRIM25, TRIM26, TRIM26BP, TRIM27, TRIM28, TRIM29, TRIM3,
TRIM33, TRIM35, TRIM36, TRIM37, TRIM39, TRIM4, TRIM41, TRIM45, TRIM46, TRIM47, TRIM50, TRIM52, TRIM56, TRIM59, TRIM59-IFT80, TRIM60, TRIM62, TRIM65, TRIM67, TRIM7, TRIM71, TRIM8, TRIM9, TRIML2, TRIO,
TRIOBP, TRIP10, TRIP12, TRIP13, TRIP6, TRIT1, TRMT1, TRMT11, TRMT112, TRMT1L, TRMT2A, TRMT44, TRMT61A, TRMT61B, TRMU, TRNAU1AP, TRNT1, TROAP, TRPC3, TRPC5, TRPC6, TRPM1, TRPM2, TRPM3, TRPM4,
TRPM6, TRPT1, TRPV1, TRPV2, TRPV3, TRPV4, TRUB1, TRUB2, TSBP1, TSC2, TSC22D1, TSC22D1-AS1, TSC22D2, TSC22D3, TSC22D4, TSEN2, TSEN34, TSEN54, TSG101, TSGA10, TSHR, TSHZ3, TSLIG1, TSLIG3C, TSLP,
TSN, TSNARE1, TSNAX, TSNAX-DISC1, TSNAX-DT, TSNAXIP1, TSPAN11, TSPAN15, TSPAN17, TSPAN2, TSPAN31, TSPAN32, TSPAN4, TSPAN7, TSPAN9, TSPEAR, TSPEAR-AS1, TSPO, TSPOAP1, TSPOAP1-AS1, TSPY26P, TSPYL2, TSPYL5, TSR1, TSR2,
TSSC4, TSSK2, TSSK3, TSSK4, TSSK6, TST, TSTD1, TSTD2, TSTD3, TTBK1, TTC14, TTC14-DT, TTC16, TTC19, TTC21A, TTC21B, TTC22, TTC23, TTC23-AS1, TTC23L, TTC23L-AS1, TTC28, TTC28-AS1, TTC3, TTC31,
TTC33, TTC34, TTC36-AS1, TTC38, TTC39A, TTC39C, TTC39C-AS1, TTC4, TTC41P, TTC6, TTC7A, TTC7B, TTC9B, TTF2, TTI1, TTI2, TTLL1, TTLL10, TTLL11, TTLL12, TTLL13, TTLL3, TTLL4, TTLL5, TTLL7,
TTLL9, TTYH1, TTYH2, TTYH3, TUBA1B, TUBA1C, TUBA3C, TUBA3D, TUBA3E, TUBA4A, TUBA4B, TUBA8, TUBB, TUBB2A, TUBB2B, TUBB4A, TUBB4B, TUBB8, TUBB8B, TUBB8P4, TUBB8P5, TUBB8P6, TUBB8P7, TUBD1, TUBE1,
TUBG1, TUBG2, TUBGCP2, TUBGCP3, TUBGCP4, TUBGCP6, TUFM, TUFMP1, TULP1, TULP3, TULP4, TUNAR, TUSC2, TUT4, TUT7, TVP23A, TWF2, TWIST2, TWNK, TXLNG, TXN, TXN2, TXNDC12, TXNDC15, TXNDC16,
TXNDC17, TXNDC5, TXNRD1, TXNRD2, TYK2, TYMS, TYMSP2, TYSND1, TYW5, U2AF2, U62317.1, UACA, UAP1, UAP1L1, UBA1, UBA2, UBA5, UBA52, UBAC1, UBAC2, UBAC2-AS1, UBALD1, UBAP1L, UBAP2, UBB,
UBBP4, UBC, UBE2A, UBE2C, UBE2D2, UBE2D3, UBE2D4, UBE2DNL, UBE2E3, UBE2F, UBE2F-SCLY, UBE2G2, UBE2I, UBE2I-AS1, UBE2J1, UBE2J2, UBE2L3, UBE2L5, UBE2L6, UBE2M, UBE2O, UBE2Q1, UBE2Q2, UBE2Q2P1, UBE2Q2P13,
UBE2R2, UBE2S, UBE2U, UBE2Z, UBE3A, UBE3B, UBE3D, UBE4B, UBFD1, UBIAD1, UBL4A, UBL7, UBL7-DT, UBN1, UBN2, UBOX5, UBOX5-AS1, UBQLN1, UBQLN1-AS1, UBQLN2, UBR7, UBTD1, UBTF, UBXN1, UBXN10,
UBXN11, UBXN2A, UBXN4, UBXN6, UBXN7, UCHL5, UCK1, UCKL1, UCKL1-AS1, UCN2, UCP1, UCP2, UEVLD, UFD1, UFD1-AS1, UFL1, UFSP2, UGCG, UGDH, UGDH-AS1, UGGT1, UGP2, UGT1A4, UHMK1, UHRF1,
UHRF2, UICLM, UIMC1, ULBP1, ULBP2, ULBP3, ULK1, ULK2, ULK3, ULK4, UMODL1, UMPS, UNC119, UNC13B, UNC13D, UNC45A, UNC50, UNC5A, UNC5B, UNC5C, UNC5CL, UNC80, UNC93B1, UNC93B5, UNG,
UNK, UNKL, UNKL-AS1, UPB1, UPF1, UPF3A, UPK3B, UPK3BP1, UPP1, UQCC2, UQCC4, UQCC5, UQCC6, UQCRC1, UQCRFS1-DT, UQCRQ, URAHP, URB1, UROC1, USB1, USF1, USF1P1, USF2, USH1C, USHBP1,
USP10, USP11, USP13, USP14, USP16, USP2, USP2-AS1, USP20, USP21, USP22, USP24, USP27X, USP27X-DT, USP29, USP3, USP3-AS1, USP30, USP32, USP33, USP34, USP34-DT, USP35, USP36, USP37, USP38,
USP38-DT, USP39, USP40, USP43, USP44, USP45, USP46, USP47, USP48, USP49, USP51, USP53, USP54, USP6, USP7, USP7-AS1, USPL1, UTP14A, UTP18, UTP4, UTRN, UTS2B, UVRAG, UVSSA, UXT-AS1,
VAC14, VAC14-AS1, VAMP7, VANGL2, VAPA, VARS1, VARS2, VASH1, VASH2, VASP, VAT1, VAT1L, Vault-3, VAV1, VAV2, VBP1, VCF2, VCL, VCP, VCPKMT, VDAC1, VDAC2, VDAC3, VDR, VEGFA,
VEGFB, VENTX, VENTXP1, VESTAR, VEZT, VGF, VGLL3, VGLL4, VHL, VIM, VIM-AS1, VIPAS39, VIPR1, VIPR2, VKORC1, VLDLR-AS1, VMA12, VMA21, VMA22, VMO1, VN1R103P, VOPP1, VPS13A-AS1, VPS16, VPS26B,
VPS26C, VPS28, VPS33A, VPS33B-DT, VPS36, VPS37A, VPS37D, VPS45, VPS4A, VPS4B, VPS51, VPS51P1, VPS51P10, VPS51P11, VPS51P14, VPS51P4, VPS51P5, VPS52, VPS53, VPS8, VPS9D1, VPS9D1-AS1, VRK3, VRTN, VSIG10,
VSIG10L, VSIG2, VSIR, VSTM2A, VSTM2B, VSTM2B-DT, VSTM5, VSX1, VTI1A, VTI1B, VTRNA2-1, VWA1, VWA3B, VWA5B2, VWA8, VWA8-AS1, VWC2, VWCE, VWDE, WAC, WAPL, WAPL-DT, WARS1, WAS, WASF1,
WASF2, WASHC2A, WASHC2C, WASHC2FP, WASL-DT, WBP1, WBP2, WBP2NL, WBP4, WDCP, WDFY3-AS2, WDFY4, WDHD1, WDR1, WDR11, WDR11-DT, WDR12, WDR13, WDR18, WDR20, WDR24, WDR25, WDR26, WDR27, WDR3,
WDR31, WDR33, WDR35, WDR35-DT, WDR37, WDR38, WDR4, WDR41, WDR43, WDR44, WDR45, WDR47, WDR5, WDR55, WDR59, WDR6, WDR62, WDR70, WDR70P1, WDR72, WDR73, WDR76, WDR81, WDR83, WDR83OS,
WDR86, WDR86-AS1, WDR87, WDR87BP, WDR88, WDR90, WDR91, WDR97, WEE1, WFDC1, WFDC2, WFIKKN1, WFIKKN2, WHAMM, WHR1, WHRN, WHSC1L2P, WIF1, WIPI2, WIZ, WNK2, WNK3, WNK4, WNT1, WNT10A,
WNT10B, WNT2, WNT3, WNT3A, WNT5A, WNT5A-AS1, WNT5B, WNT6, WNT7A, WNT7B, WNT9A, WRAP53, WRAP73, WSB1, WSCD1, WSCD2, WT1, WT1-AS, WTAP, WTAPP1, WTIP, WWC2-AS2, WWC3, WWP2, WWTR1-AS1,
XAGE-4, XAGE3, XBP1, XG, XIAP, XIAPP1, XKR4, XKR8, XKR9, XKRX, XPC, XPNPEP3, XPO1, XPOT, XPOTP1, XRCC1, XRCC3, XRCC6, XRN2, XYLB, XYLT2, YAE1, YAE1-DT, YAP1-DT, YARS1,
YBEY, YBX1P4, YBX1P7, YBX2, YBX3, YEATS4, YES1, YIF1A, YIF1B, YIPF1, YIPF2, YIPF3, YIPF6, YJU2B, YOD1, YPEL1, YPEL3, YPEL5, YTHDC2, YTHDF1, YTHDF2, YTHDF3, YWHAE, YWHAH, YWHAQ,
YY1, YY1AP1, Y_RNA, Z69720.1, Z82214.1, Z92544.2, Z93930.2, Z94721.1, Z95114.4, Z96074.1, Z97192.1, Z97192.3, Z97200.1, Z97653.1, Z98752.4, Z98884.1, Z99572.1, Z99943.1, ZAP70, ZBED1, ZBED11, ZBED4, ZBED5, ZBED5-AS1, ZBED8L,
ZBTB1, ZBTB16, ZBTB17, ZBTB20, ZBTB20-AS1, ZBTB25, ZBTB26, ZBTB32, ZBTB33, ZBTB34, ZBTB35, ZBTB37, ZBTB4, ZBTB42, ZBTB44, ZBTB45, ZBTB46, ZBTB47, ZBTB48, ZBTB49, ZBTB7A, ZBTB7B, ZBTB7C, ZBTB8B, ZBTB9,
ZC2HC1A, ZC2HC1C, ZC3H10, ZC3H12A, ZC3H12D, ZC3H14, ZC3H18, ZC3H3, ZC3H4, ZC3H6, ZC3H7A, ZC3HAV1, ZC4H2, ZCCHC10P1, ZCCHC12, ZCCHC14, ZCCHC17, ZCCHC18, ZCCHC2, ZCCHC24, ZCCHC3, ZCCHC4, ZCWPW1, ZCWPW2, ZDHHC1,
ZDHHC11, ZDHHC11B, ZDHHC13, ZDHHC14, ZDHHC15, ZDHHC16, ZDHHC17, ZDHHC21, ZDHHC22, ZDHHC23, ZDHHC24, ZDHHC3, ZDHHC4, ZDHHC6, ZDHHC8, ZDHHC8BP, ZDHHC9, ZEB1, ZEB1-AS1, ZER1, ZFAND2A, ZFAND2A-DT, ZFAND3, ZFAND3-DT, ZFAND5,
ZFC3H1, ZFHX2, ZFHX4, ZFP1, ZFP14, ZFP28, ZFP28-DT, ZFP3-DT, ZFP30, ZFP36, ZFP36L1, ZFP36L2, ZFP37, ZFP62, ZFP69, ZFP69B, ZFP82, ZFP90, ZFP91P1, ZFPL1, ZFPM1, ZFPM2, ZFR2, ZFTA, ZFX,
ZFX-AS1, ZFYVE21, ZFYVE28, ZG16B, ZGPAT, ZHX1, ZHX1-C8orf76, ZHX2, ZHX3, ZIC1, ZIC2, ZIC3, ZIC4, ZIC5, ZIK1, ZIM2, ZKSCAN2, ZKSCAN7, ZKSCAN8, ZMAT1, ZMIZ1, ZMIZ1-AS1, ZMIZ2, ZMYM2, ZMYM3,
ZMYM5, ZMYND10, ZMYND12, ZMYND15, ZMYND19, ZNF10, ZNF100, ZNF101, ZNF114, ZNF12, ZNF132, ZNF135, ZNF14, ZNF140, ZNF141, ZNF142, ZNF146, ZNF148, ZNF155, ZNF169, ZNF174, ZNF177, ZNF18, ZNF180, ZNF181,
ZNF182, ZNF184, ZNF185, ZNF200, ZNF202, ZNF212, ZNF213, ZNF213-AS1, ZNF219, ZNF221, ZNF222, ZNF224, ZNF225, ZNF225-AS1, ZNF226, ZNF227, ZNF23, ZNF230, ZNF232, ZNF232-AS1, ZNF233, ZNF234, ZNF235, ZNF236, ZNF24,
ZNF248, ZNF25-DT, ZNF250, ZNF260, ZNF263, ZNF264, ZNF266, ZNF267, ZNF273, ZNF274, ZNF276, ZNF277, ZNF28, ZNF280D, ZNF282, ZNF283, ZNF287, ZNF292, ZNF295-AS1, ZNF3, ZNF30, ZNF302, ZNF316, ZNF319, ZNF32,
ZNF320, ZNF321P, ZNF322, ZNF324B, ZNF329, ZNF331, ZNF334, ZNF337-AS1, ZNF33B, ZNF343, ZNF346, ZNF347, ZNF354A, ZNF354B, ZNF354C, ZNF362, ZNF367, ZNF382, ZNF384, ZNF385A, ZNF385C, ZNF395, ZNF396, ZNF397, ZNF398,
ZNF407, ZNF407-AS1, ZNF41, ZNF410, ZNF414, ZNF418, ZNF419, ZNF420, ZNF423, ZNF425, ZNF428, ZNF433-AS1, ZNF436, ZNF436-AS1, ZNF439, ZNF44, ZNF442, ZNF444, ZNF446, ZNF449, ZNF45, ZNF451, ZNF454, ZNF460-AS1, ZNF461,
ZNF468, ZNF469, ZNF470, ZNF470-DT, ZNF471, ZNF473, ZNF48, ZNF480, ZNF483, ZNF485, ZNF488, ZNF490, ZNF496, ZNF497, ZNF500, ZNF503, ZNF503-AS2, ZNF507, ZNF510, ZNF511, ZNF511-PRAP1, ZNF512B, ZNF513, ZNF514, ZNF516,
ZNF516-AS1, ZNF516-DT, ZNF517, ZNF518A, ZNF518B, ZNF524, ZNF525, ZNF526, ZNF527, ZNF528, ZNF528-AS1, ZNF529, ZNF529-AS1, ZNF534, ZNF536, ZNF540, ZNF541, ZNF542P, ZNF544, ZNF546, ZNF548, ZNF549, ZNF550, ZNF554, ZNF555,
ZNF556, ZNF557, ZNF559, ZNF559-ZNF177, ZNF565, ZNF566, ZNF567, ZNF568, ZNF569, ZNF57, ZNF570, ZNF571, ZNF571-AS1, ZNF573, ZNF574, ZNF578, ZNF580, ZNF581, ZNF582, ZNF582-DT, ZNF583, ZNF584, ZNF585B, ZNF589, ZNF593,
ZNF594, ZNF594-DT, ZNF598, ZNF600, ZNF605, ZNF606, ZNF606-AS1, ZNF607, ZNF611, ZNF615, ZNF616, ZNF621, ZNF622, ZNF623, ZNF624, ZNF628, ZNF629, ZNF639, ZNF641, ZNF644, ZNF646, ZNF652-AS1, ZNF653, ZNF654, ZNF655,
ZNF660, ZNF662, ZNF664, ZNF667, ZNF667-AS1, ZNF668, ZNF674, ZNF674-AS1, ZNF682, ZNF687, ZNF687-AS1, ZNF689, ZNF691, ZNF691-DT, ZNF696, ZNF697, ZNF7, ZNF70, ZNF702P, ZNF71, ZNF710, ZNF711, ZNF717, ZNF721, ZNF74,
ZNF747-DT, ZNF750, ZNF75A, ZNF75D, ZNF76, ZNF764, ZNF766, ZNF767P, ZNF768, ZNF77, ZNF771, ZNF773, ZNF774, ZNF775, ZNF775-AS1, ZNF778, ZNF778-DT, ZNF780A, ZNF780B, ZNF781, ZNF782, ZNF783, ZNF785, ZNF786, ZNF787,
ZNF789, ZNF792, ZNF793-AS1, ZNF8-DT, ZNF80, ZNF804B, ZNF805, ZNF808, ZNF813, ZNF814, ZNF821, ZNF829, ZNF835, ZNF839, ZNF845, ZNF853, ZNF860, ZNF865, ZNF875, ZNF890P, ZNF892, ZNF91, ZNF98, ZNHIT1, ZNRD2,
ZNRF1, ZP1, ZPBP, ZPBP2, ZPLD2P, ZRANB3, ZSCAN1, ZSCAN16-AS1, ZSCAN18, ZSCAN2, ZSCAN21, ZSCAN22, ZSCAN26, ZSCAN29, ZSCAN30, ZSCAN32, ZSCAN5A, ZSWIM2, ZSWIM4, ZSWIM6, ZSWIM7, ZSWIM8, ZSWIM9, ZW10, ZXDC,
ZYX, ZZEF1

Factor: OGG1 (8-oxoguanine DNA glycosylase)
